spastic quadriplegic cerebral palsy 3
Homo sapiens, Alliance of Genome Resources disease annotations

A spastic quadriplegic cerebral palsy that has material basis in homozygous mutation in the ADD3 gene on chromosome 10q24.

Identifier: DOID:0081361
Synonyms: ADD3-RELATED CONDITION; CPSQ3
Parent terms: is a autosomal recessive disease; is a spastic quadriplegic cerebral palsy
Evidence codes: IAGP association of genotype and phenotype; IEA electronic annotation

Associated genes (3):
- ADD1 (adducin 1): implicated via orthology, IEA based on hts (Dme)
- ADD2 (adducin 2): implicated via orthology, IEA based on hts (Dme)
- ADD3 (adducin 3): implicated, IAGP | implicated via orthology, IEA based on hts (Dme)
